Organism: Mycobacterium tuberculosis H37Rv
Source: iModulonDB, dataset modulome
Method: independent component analysis of an RNA expression compendium
Expression variance explained: 0.24%

Member genes:
- Rv0575c: oxidoreductase [Energy production and conversion]
- Rv1403c: methyltransferase [Secondary metabolites biosynthesis, transport, and catabolism]
- Rv1405c: methyltransferase [Secondary metabolites biosynthesis, transport, and catabolism]
- scoB (Rv2503c): succinyl-CoA:3-ketoacid-CoA transferase subunit B [Lipid transport and metabolism]
- scoA (Rv2504c): succinyl-CoA:3-ketoacid-CoA transferase subunit A [Lipid transport and metabolism]
- fadD9 (Rv2590): fatty-acid--CoA ligase FadD9 [Lipid transport and metabolism]
- fadE35 (Rv3797): acyl-CoA dehydrogenase FadE35 [Lipid transport and metabolism]
- Rv3828c: resolvase [Replication, recombination and repair]
- Rv3829c: dehydrogenase [Secondary metabolites biosynthesis, transport, and catabolism]
- Rv3830c: TetR family transcriptional regulator [Transcription]
- Rv3832c: hypothetical protein [Secondary metabolites biosynthesis, transport, and catabolism]

iModulon: Unc_6 iModulon
Function: Uncharacterized iModulon 6
Category: Uncharacterized
Overlap with the known regulon: precision 0%, recall 0%
